CHRM4 (Homo sapiens): relations recorded in curated interaction databases

CHRM4 interacts with ABCC10 (IntAct/BioGRID) [PMID 28514442, 33961781]; ACTA2 (IntAct/BioGRID) [PMID 28514442]; ADCK1 (IntAct/BioGRID) [PMID 28514442]; ALG8 (IntAct/BioGRID) [PMID 28514442]; ARL10 (IntAct/BioGRID) [PMID 28514442]; ATP1A3 (BioGRID) [PMID 33961781]; ATP5F1B (IntAct/BioGRID) [PMID 28514442]; B2M (IntAct/BioGRID) [PMID 28298427]; BRAT1 (IntAct/BioGRID) [PMID 28514442, 33961781]; CAND2 (IntAct/BioGRID) [PMID 28514442, 33961781]; CBFA2T3 (IntAct/BioGRID) [PMID 28298427]; CD59 (IntAct/BioGRID) [PMID 28298427]; CD81 (IntAct/BioGRID) [PMID 28298427]; CERS6 (IntAct/BioGRID) [PMID 28514442, 33961781]; CFTR (IntAct) [PMID 35156780]; CIP2A (IntAct/BioGRID) [PMID 28514442, 33961781]; COG1 (BioGRID) [PMID 33961781]; COG2 (IntAct/BioGRID) [PMID 28514442, 33961781]; COG3 (BioGRID) [PMID 33961781]; COG4 (BioGRID) [PMID 33961781]; DNAAF5 (IntAct/BioGRID) [PMID 28514442, 33961781]; ECPAS (IntAct/BioGRID) [PMID 28514442, 33961781]; EEF1A2 (BIND/HPRD) [PMID 12048193]; EFR3A (IntAct/BioGRID) [PMID 28514442]; ERGIC3 (IntAct/BioGRID) [PMID 28298427].
CHRM4 interacts with EXOC6 (IntAct/BioGRID) [PMID 28514442, 33961781]; FAM91A1 (IntAct/BioGRID) [PMID 28514442, 33961781]; FANCA (IntAct/BioGRID) [PMID 28514442, 33961781]; FIRRM (BioGRID) [PMID 33961781]; GBF1 (BioGRID) [PMID 33961781]; GCN1 (IntAct/BioGRID) [PMID 28514442]; GEMIN2 (IntAct/BioGRID) [PMID 28514442, 33961781]; GK (IntAct/BioGRID) [PMID 28514442, 33961781]; GNAI2 (IntAct) [PMID 29925945]; GNB1 (IntAct) [PMID 29925945]; GNG2 (IntAct) [PMID 29925945]; GPRASP1 (HPRD) [PMID 15452121]; GRB2 (BIND/HPRD) [PMID 9843378]; GSPT1 (IntAct/BioGRID) [PMID 28514442, 33961781]; HEATR3 (IntAct/BioGRID) [PMID 28514442, 33961781]; HTR2C (IntAct) [PMID 15518545]; INTS5 (IntAct/BioGRID) [PMID 28514442, 33961781]; IPO11 (IntAct/BioGRID) [PMID 28514442, 33961781]; IPO4 (BioGRID) [PMID 33961781]; IPO9 (IntAct/BioGRID) [PMID 28514442, 33961781]; KNTC1 (IntAct/BioGRID) [PMID 28514442, 33961781]; LPCAT3 (IntAct/BioGRID) [PMID 28514442, 33961781]; LPCAT4 (IntAct/BioGRID) [PMID 28514442, 33961781]; MCL1 (IntAct/BioGRID) [PMID 28298427]; METTL9 (IntAct/BioGRID) [PMID 28298427].
CHRM4 interacts with MFSD4A (IntAct/BioGRID) [PMID 28298427]; MIGA1 (BioGRID) [PMID 33961781]; NCAPG (IntAct/BioGRID) [PMID 28514442]; NGF (BioGRID) [PMID 33398073]; PDS5B (IntAct/BioGRID) [PMID 28514442, 33961781]; PDXDC1 (IntAct/BioGRID) [PMID 28514442, 33961781]; PIGM (IntAct/BioGRID) [PMID 28514442, 33961781]; PPP1R15B (IntAct/BioGRID) [PMID 28514442, 33961781]; PPP6R1 (IntAct/BioGRID) [PMID 28514442, 33961781]; PRKDC (BioGRID) [PMID 33961781]; QSOX1 (IntAct/BioGRID) [PMID 28298427]; RAB3A (IntAct/BioGRID) [PMID 28298427]; RAB3B (IntAct/BioGRID) [PMID 28514442]; RHBDD2 (IntAct/BioGRID) [PMID 28298427]; RIF1 (IntAct/BioGRID) [PMID 28514442]; RINT1 (IntAct/BioGRID) [PMID 28514442, 33961781]; RTN4 (IntAct/BioGRID) [PMID 28298427]; SARM1 (IntAct/BioGRID) [PMID 28514442, 33961781]; SH3GL1 (IntAct/DIP) [PMID 25517094]; SH3GL2 (IntAct/DIP) [PMID 25517094]; SH3GL3 (IntAct/DIP) [PMID 25517094]; SLC25A4 (IntAct/BioGRID) [PMID 28514442]; SLC25A6 (IntAct/BioGRID) [PMID 28514442]; SLC29A1 (IntAct/BioGRID) [PMID 28514442, 33961781]; SMIM7 (IntAct/BioGRID) [PMID 28298427].
CHRM4 interacts with STK17B (IntAct/BioGRID) [PMID 28514442, 33961781]; SYN2 (IntAct/BioGRID) [PMID 28298427]; THADA (IntAct/BioGRID) [PMID 28514442, 33961781]; TM7SF2 (IntAct/BioGRID) [PMID 28298427]; TMEM179B (BioGRID) [PMID 33961781]; TNPO2 (IntAct/BioGRID) [PMID 28514442, 33961781]; TOP3B (BioGRID) [PMID 35748872]; TSPAN7 (IntAct/BioGRID) [PMID 28298427]; TTK (IntAct/BioGRID) [PMID 28514442, 33961781]; TUBA1A (IntAct/BioGRID) [PMID 28514442]; TUBA4A (IntAct/BioGRID) [PMID 28514442, 33961781]; TUBB3 (IntAct/BioGRID) [PMID 28514442, 33961781]; TUBGCP2 (IntAct/BioGRID) [PMID 28514442, 33961781]; TUBGCP4 (BioGRID) [PMID 33961781]; USP24 (IntAct/BioGRID) [PMID 28514442, 33961781]; VEZT (IntAct/BioGRID) [PMID 28514442, 33961781]; XPO1 (BioGRID) [PMID 33961781]; XPO4 (BioGRID) [PMID 33961781]; XPO6 (IntAct/BioGRID) [PMID 28514442, 33961781]; XPO7 (IntAct/BioGRID) [PMID 28514442, 33961781]; YIPF3 (IntAct/BioGRID) [PMID 28298427]; YIPF4 (IntAct/BioGRID) [PMID 28514442]; ZW10 (IntAct/BioGRID) [PMID 28514442, 33961781].